# PMC3439334 F6

Organism: Homo sapiens
Source: Enrichr library PFOCR Pathways 2023
Set type: genes read from a pathway figure of a published paper
Resource: https://pfocr.wikipathways.org/

Genes (11):
ATF2, FOS, H2-T-PS, H2-T23, HLA-E, HRAS, ICAM1, IFNG, MAP3K1, SHE, VAV1

Study: PMC3439334
